Organism: Homo sapiens
Source: Harmonizome dataset Pathway Commons Protein-Protein Interactions
Set type: interacting protein
Association: protein-protein associations from low-throughput or high-throughput protein-protein interaction data
Measurement: association by data aggregation

Genes (1405):
AARS1, AARSD1, ABAT, ABCD3, ABCF1, ABHD12, ACAA1, ACACA, ACAD9, ACD, ACLY, ACO2, ACOT8, ACTA1, ACTA2, ACTB, ACTBL2, ACTC1, ACTG1, ACTG2, ACTN1, ACTN2, ACTN3, ACTN4, ADAR,
ADRB2, AFDN, AFG3L2, AGO1, AGO2, AGO3, AGPS, AHCY, AHNAK, AHSA1, AIFM1, ALB, ALDH18A1, ALDH1B1, ALDH3A2, ALDOA, ALDOC, ALG1, ALYREF, AMOTL1, AMPD1, ANAPC1, ANAPC5, ANGPT2, ANKAR,
ANKRD18A, ANP32A, ANP32B, ANXA2, AP2A1, AP2A2, AP2B1, AP2M1, AP3B2, AP3D1, APEX1, APLP1, APOBEC3B, ARCN1, ARF1, ARG1, ARHGAP1, ARHGAP17, ARHGAP21, ARHGEF11, ARHGEF12, ARHGEF2, ARHGEF6, ARL15, ARL2,
ARL8A, ARPC4, ARPC5L, ARR3, ARRB1, ARRB2, ASB4, ASNS, ASPH, ATAD1, ATAD3B, ATG3, ATG4A, ATG4B, ATG7, ATIC, ATP1A1, ATP1A2, ATP1B3, ATP2A2, ATP5F1A, ATP5F1B, ATP5F1C, ATP5F1D, ATP5MF,
ATP5MG, ATP5MK, ATP5PB, ATP5PD, ATP5PF, ATP5PO, ATP6V1G2, ATR, ATXN10, ATXN2L, AUP1, AURKB, BAG2, BAG4, BAG6, BANK1, BAX, BCAP31, BCAS2, BCKDHA, BCLAF1, BEND5, BOLA2, BPNT1, BRIX1,
BSG, BSN, BUB3, BZW1, C10orf90, C18orf32, C1QBP, C3, C7orf25, C8orf33, CAB39, CACNA1S, CAD, CALB1, CALCOCO2, CALD1, CALM1, CALR, CALU, CAMK2D, CAND1, CANX, CAPN1, CAPN2, CAPNS1,
CAPZA1, CAPZA2, CAPZB, CARM1, CBL, CBR3, CBS, CBX3, CBX5, CCDC124, CCDC47, CCDC8, CCDC85C, CCT2, CCT3, CCT4, CCT5, CCT6A, CCT7, CCT8, CD81, CDC20, CDC5L, CDC73, CDIPT,
CDK13, CDK2, CDK3, CDK4, CDK5, CDK7, CDKN2A, CENPF, CEP250, CEP290, CEP76, CEPT1, CFL1, CHCHD3, CHCHD6, CHD4, CHGB, CHP1, CHTOP, CHUK, CIAO2B, CIZ1, CKAP4, CKB, CKM,
CKMT1A, CLIC1, CLINT1, CLNS1A, CLPB, CLPP, CLPX, CLTA, CLTB, CLTC, CLTCL1, CNDP2, CNGA3, CNN3, CNOT1, CNP, CNTNAP2, COA6, COLGALT1, COPA, COPB1, COPG1, COPRS, COPS4, CORO1C,
COX17, COX4I1, COX5A, COX6C, COXFA4, CPA1, CPAP, CPLX1, CPNE1, CPSF1, CPSF6, CPT2, CPVL, CRISPLD2, CRK, CS, CSE1L, CSN2, CSNK1A1L, CSNK2A1, CSNK2A2, CSTA, CSTB, CTNNA1, CTNND1,
CTPS1, CTSA, CTSD, CTTN, CUL2, CUL3, CUL5, CUL7, CUL9, CYB5B, CYB5R3, CYB5R4, CYP2C8, DAD1, DAGLB, DAP3, DARS1, DARS2, DAZAP1, DBN1, DBT, DCAF7, DCD, DCPH1, DCTN1,
DDAH1, DDB1, DDOST, DDX1, DDX17, DDX20, DDX21, DDX24, DDX27, DDX39B, DDX3X, DDX3Y, DDX4, DDX41, DDX5, DENND3, DES, DGAT2L7P, DGKE, DGKG, DGKZ, DHCR7, DHRS2, DHRS4, DHRS7,
DHRS7B, DHX15, DHX29, DHX30, DHX57, DHX8, DHX9, DIAPH1, DIAPH2, DISC1, DKC1, DLAT, DLD, DLEU1, DLST, DNAAF4, DNAJA1, DNAJA2, DNAJA3, DNAJA4, DNAJB11, DNAJC10, DNAJC11, DNAJC7, DNM1,
DNM1L, DNM2, DOCK7, DOK1, DPM1, DPYSL2, DRC4, DSG1, DSP, DTD1, DUT, DYNC1H1, DYNC1LI1, DYNC2H1, DYNLL1, ECH1, ECPAS, EEF1A1, EEF1A1P5, EEF1A2, EEF1AKMT3, EEF1B2, EEF1D, EEF1G, EEF2,
EFTUD2, EGFR, EIF2AK4, EIF2S1, EIF3L, EIF4A1, EIF4B, EIF4G3, EIF5A, EIF5A2, EIF6, ELAVL1, ELOB, ELOC, EMD, ENO1, ENO2, ENO3, EPB41L3, EPHX1, EPRS1, ERC2, ERH, ERLIN2, ESYT1,
ESYT2, ETFA, ETFBKMT, EWSR1, EXOC1, EXOC4, EXOSC1, EXOSC10, EXOSC2, EXOSC4, EXOSC9, EZR, F8, FAM162A, FAM186B, FAM86B2, FAM91A1, FANCD2, FANCI, FAR1, FASN, FAU, FBL, FBXL16, FBXO2,
FBXO25, FBXW8, FERMT2, FH, FIS1, FKBP1A, FKBP8, FLCN, FLG, FLG2, FLNA, FLNB, FLNC, FNIP1, FOXK1, FOXK2, FSCN1, FTSJ3, FUS, FYCO1, G3BP1, G3BP2, G6PD, GABARAP, GABARAPL2,
GANAB, GAPDH, GAR1, GARS1, GART, GCN1, GDI1, GDI2, GEMIN2, GEMIN4, GFAP, GGH, GID8, GIGYF1, GLA, GLO1, GMDS, GMPPA, GMPS, GNAI1, GNB3, GNL3, GNPAT, GOT1, GPC4,
GPC6, GPI, GRB10, GRB2, GRSF1, GRWD1, GSN, GSTM1, GSTP1, GTF2I, GTF3C3, GTF3C4, GTF3C5, GUK1, H1-0, H1-1, H1-10, H1-2, H1-3, H1-6, H2AC13, H2AC21, H2AC4, H2AC7, H2AX,
H2AZ2, H2BC13, H2BC17, H2BC21, H2BC5, H2BC7, H3-3A, H3-4, H4C6, HACD3, HADHA, HADHB, HAT1, HAX1, HBA2, HBD, HDAC2, HDAC6, HDHD5, HEBP2, HERC2, HGS, HIRIP3, HK1, HLA-B,
HM13, HMMR, HNRNPA0, HNRNPA1, HNRNPA2B1, HNRNPA3, HNRNPAB, HNRNPC, HNRNPCL1, HNRNPD, HNRNPDL, HNRNPF, HNRNPH1, HNRNPH2, HNRNPH3, HNRNPK, HNRNPL, HNRNPM, HNRNPR, HNRNPU, HNRNPUL1, HNRNPUL2, HP1BP3, HPRT1, HRNR,
HSD17B10, HSD17B12, HSD17B4, HSDL2, HSP90AA1, HSP90AA2P, HSP90AB1, HSP90AB2P, HSP90B1, HSPA1B, HSPA1L, HSPA4, HSPA4L, HSPA5, HSPA6, HSPA7, HSPA8, HSPA9, HSPB1, HSPBP1, HSPD1, HSPE1, HSPH1, HTATSF1, HTR7,
HTT, HUWE1, HYOU1, IARS1, IDH1, IDH2, IFT54, IGF2BP1, IGF2BP2, IGF2BP3, IGHG1, ILF2, ILF3, IMMT, IMPDH2, INPP4B, IPO5, IPO7, IPO8, IQCB1, IQGAP1, IQGAP2, IQGAP3, IQSEC1, IRAK1,
IRS4, ITGA11, ITGA4, JUP, KBTBD6, KCNAB1, KCND3, KCNH2, KEAP1, KHDRBS1, KHSRP, KIF11, KIF26A, KIF5B, KLHL12, KMT5C, KNDC1, KPNA2, KPNB1, KRT1, KRT10, KRT13, KRT14, KRT16, KRT17,
KRT18, KRT19, KRT2, KRT24, KRT27, KRT5, KRT6C, KRT71, KRT75, KRT76, KRT77, KRT78, KRT8, KRT9, KRTCAP2, KYAT3, KYNU, LAMA4, LAMP1, LARP1, LATS2, LBR, LDHA, LDHAL6A, LEO1,
LETM1, LGALS3BP, LGMN, LIMA1, LLGL1, LMAN1, LMAN2, LMNA, LNX2, LONP1, LOX, LPCAT2, LRP11, LRP1B, LRP4, LRPPRC, LRRC47, LRRK2, LSM2, LTN1, LTV1, LUC7L2, LYAR, LYPLAL1, M6PR,
MACC1, MAD2L1, MAG, MAIP1, MAN1B1, MAP1A, MAP1B, MAP1LC3A, MAP1LC3B, MAP1S, MAP2K2, MAP3K1, MAP3K14, MAP3K7, MAP4, MAP7D1, MAPK1, MAPRE1, MAPRE2, MARK2, MARS1, MAT2A, MATR3, MCCC2, MCM2,
MCM3, MCM5, MCM7, MDH1, MDH2, MDM2, MED14, METTL21C, METTL22, METTL23, MFAP4, MIF, MLF2, MLLT11, MMP2, MMS19, MOB1A, MOGS, MORF4L1, MORF4L2, MOV10, MPDZ, MPP2, MPRIP, MRGBP,
MRPL16, MRPS11, MRPS14, MRPS22, MSH6, MSR1, MTA2, MTAP, MTHFD1, MTHFD1L, MTREX, MYBBP1A, MYCBP2, MYH1, MYH10, MYH11, MYH13, MYH14, MYH2, MYH3, MYH7, MYH9, MYL12A, MYL12B, MYL3,
MYL6, MYLK2, MYO1B, MYO1C, MYOCD, NAA10, NACA, NAP1L1, NCOA5, NCOA7, NDUFA13, NDUFA5, NDUFA8, NDUFAF3, NDUFAF4, NDUFS3, NDUFS7, NEDD4, NEDD8, NEFH, NEFM, NEK1, NEK9, NFKB1, NHERF1,
NIF3L1, NIP7, NIPSNAP1, NIPSNAP2, NKRF, NKTR, NME1, NME2, NOLC1, NOMO3, NONO, NOP10, NOP2, NOP56, NPEPPS, NPM1, NSDHL, NSFL1C, NSMAF, NSUN2, NUCLEOLIN, NUDT1, NUDT16L1, NUDT21, NUDT3,
NUMA1, NUP188, NUP205, NUP210, NUP214, NUP88, NXF1, OAT, OCIAD2, OFD1, OLA1, OPA1, OPTN, OSBPL8, OTUB1, OTUD4, OXCT1, OXSR1, P4HB, PABPC1, PABPC3, PABPC4, PAFAH1B1, PAFAH1B3, PAICS,
PAK5, PALS1, PAPSS2, PARD3, PARP1, PATJ, PCBD1, PCBP1, PCBP2, PCK2, PCMT1, PCNA, PCP4, PCP4L1, PCYOX1, PDCD6, PDCD6IP, PDE4D, PDHB, PDIA3, PDIA4, PDIA6, PDXK, PEA15, PEBP1,
PEF1, PEX1, PEX10, PEX13, PEX14, PEX16, PEX19, PEX2, PEX3, PEX5, PFDN2, PFKFB3, PFKL, PFKM, PFKP, PFN1, PGAM1, PGAM5, PGD, PGK1, PGM2, PGRMC1, PGRMC2, PHB1, PHB2,
PHGDH, PHKA2, PIK3C2A, PIP, PKLR, PKM, PLAA, PLCB3, PLEC, PLOD1, PLOD3, PLRG1, PNKD, PNMA2, POFUT2, POLDIP2, POLR1A, POLR1B, POLR1C, POLR1E, POLR1F, POLR1G, POLR2A, POLR2B, POLR2E,
POLR2H, POT1, POTEKP, PPA1, PPIA, PPM1A, PPM1B, PPM1G, PPP1CA, PPP1CC, PPP1R12A, PPP2CA, PPP2CB, PPP2R1A, PPP2R1B, PPP2R2A, PPP2R2B, PPP2R2D, PPP2R5C, PPP2R5E, PPP3R1, PPP6C, PRDX1, PRDX2, PRDX3,
PRDX4, PRDX6, PRH2, PRKAA1, PRKAG1, PRKAR2A, PRKCI, PRKCZ, PRKDC, PRMT1, PRMT5, PRP4K, PRPF19, PRPF31, PRPF38B, PRPF39, PRPF6, PRPF8, PRXL2A, PSIP1, PSMA1, PSMA2, PSMA3, PSMA4, PSMA5,
PSMA6, PSMA7, PSMB1, PSMB2, PSMB3, PSMB5, PSMB6, PSMB7, PSMC1, PSMC4, PSMC6, PSMD11, PSMD12, PSMD2, PSMD6, PSME1, PSME3, PSPC1, PTBP1, PTCH2, PTPN11, PTPN13, PTPRS, PTRH2, PUF60,
PURA, PUS1, PWP1, PYCR3, PYGB, QARS, QDPR, QPCTL, RAB10, RAB11A, RAB11FIP5, RAB14, RAB1A, RAB1B, RAB21, RAB35, RAB3C, RAB3GAP2, RAB5C, RAB6A, RAB7A, RAB8A, RABAC1, RABGAP1, RACK1,
RAD23A, RALY, RAN, RANBP1, RANBP2, RANBP6, RANBP9, RANGAP1, RAP2C, RASSF1, RASSF5, RBBP4, RBBP6, RBM10, RBM12B, RBM14, RBM15, RBM15B, RBM22, RBM28, RBM3, RBM39, RBMX, RBMXL2, RBX1,
RCBTB1, RCC2, RCN2, RFC5, RFT1, RGS3, RIC8A, RNF2, RNH1, RNMT, RNPS1, RO60, ROCK1, ROCK2, RPA1, RPA2, RPF2, RPL10, RPL10A, RPL10L, RPL11, RPL12, RPL13, RPL14, RPL15,
RPL17, RPL18, RPL18A, RPL19, RPL21, RPL22, RPL23, RPL23A, RPL24, RPL26, RPL26L1, RPL27, RPL27A, RPL28, RPL29, RPL3, RPL30, RPL31, RPL35, RPL35A, RPL36, RPL37A, RPL38, RPL4, RPL5,
RPL6, RPL7, RPL7A, RPL7L1, RPL8, RPLP0, RPLP1, RPLP2, RPN1, RPN2, RPS10, RPS11, RPS13, RPS14, RPS15A, RPS16, RPS17, RPS18, RPS19, RPS2, RPS20, RPS23, RPS24, RPS25, RPS26,
RPS27, RPS28, RPS3, RPS3A, RPS4X, RPS4Y1, RPS5, RPS6, RPS7, RPS8, RPS9, RPSA, RPTN, RRBP1, RRP1, RRS1, RSL1D1, RTCB, RUVBL1, RUVBL2, S100A2, S100A8, S100A9, SACM1L, SAFB,
SAFB2, SAG, SAMHD1, SARNP, SARS1, SAT1, SCAMP3, SCO2, SCYL2, SDC3, SDF4, SDHA, SDHB, SEC16A, SEC22B, SEC23A, SEC23B, SEC24A, SEC24B, SEC24C, SEC31A, SEC61A1, SEC61B, SERBP1, SERPINA12,
SERPINB9, SERPINH1, SET, SF3A1, SF3B1, SF3B2, SF3B3, SFPQ, SFXN1, SGPL1, SH3BGRL2, SHMT1, SHMT2, SIN3A, SKP1, SKP2, SLC16A1, SLC1A5, SLC25A1, SLC25A10, SLC25A11, SLC25A12, SLC25A13, SLC25A18, SLC25A3,
SLC25A4, SLC25A5, SLC25A6, SLC37A4, SLC3A2, SLC5A3, SLK, SMARCB1, SMARCC2, SMC4, SMG5, SMG7, SMN2, SNRNP200, SNRNP70, SNRPA, SNRPB, SNRPC, SNRPD1, SNRPD2, SNRPD3, SNRPE, SNRPF, SNRPG, SOX2,
SPAG17, SPATA24, SPATA7, SPG7, SPIN1, SPIN3, SPINDOC, SPRR2A, SPRR2B, SPRR2D, SPRR2E, SPRR2G, SPTAN1, SPTBN1, SPTLC1, SQOR, SQSTM1, SRP9, SRPK2, SRPRB, SRPX, SRRM2, SRRT, SRSF1, SRSF10,
SRSF2, SRSF3, SRSF4, SRSF5, SRSF7, SRSF9, SSB, SSBP1, SSR1, SSR3, SSR4, ST13, STAT1, STAT2, STAT3, STBD1, STIP1, STK3, STK38, STK4, STMN1, STMN4, STOML2, STRBP, STUB1,
STXBP1, STXBP4, SUMO2, SUN2, SUPT16H, SV2A, SVOPL, SYN2, SYNCRIP, SYNE1, SYNGR1, SYNJ2BP, TAB1, TAF15, TAGLN2, TARDBP, TARS2, TBC1D15, TCOF1, TCP1, TCP11L1, TDRD12, TECR, TEFM, TERF1,
TEX10, TFG, TFRC, TGIF2LY, TGM3, THBS1, THOC6, THRAP3, TIA1, TIAL1, TIMM10, TIMM23, TIMM44, TIMM50, TK1, TKT, TM9SF2, TMED10, TMED2, TMEM109, TMEM160, TMEM205, TMEM33, TMOD3, TMPO,
TMX1, TNIK, TNKS, TNPO2, TNPO3, TNRC6B, TNS2, TOMM22, TOMM70, TOP1, TP53, TP53BP1, TPI1, TPM1, TPM4, TPR, TRA2A, TRAF1, TRAP1, TRIM21, TRIM25, TRIM28, TRIM41, TRPV4, TSC2,
TSLIG3B, TSPAN10, TSPYL4, TSR1, TSR2, TTC1, TTN, TUBA1A, TUBA1B, TUBA1C, TUBA3C, TUBA4A, TUBA4B, TUBA8, TUBB, TUBB1, TUBB2B, TUBB3, TUBB4A, TUBB4B, TUBB6, TUBB8, TUBG2, TUBGCP2, TUBGCP4,
TUFM, TWF2, TXN, U2AF1, U2AF2, U2SURP, UBA52, UBB, UBC, UBE2C, UBE2K, UBE2L3, UBE2V1, UBE3B, UBR5, UBXN1, UCHL1, UFL1, UGDH, UNC80, UPF2, UQCRC1, UQCRC2, USP28, USP42,
USP7, USP9X, UTRN, VAMP2, VAMP3, VAPA, VASP, VAT1, VCL, VCP, VDAC1, VDAC2, VIM, VPS35, VPS45, VPS54, WBP2, WBP4, WDFY3, WDR1, WDR26, WDR48, WDR77, WEE1, XPNPEP3,
XPO1, XPO5, XPOT, XRCC5, XRCC6, XRN2, YAE1, YBX1, YBX3, YES1, YLPM1, YTHDC2, YTHDF2, YWHAB, YWHAE, YWHAG, YWHAH, YWHAQ, YWHAZ, ZC3H4, ZC3HAV1L, ZCCHC8, ZMPSTE24, ZNF207, ZNF326,
ZNF510, ZNF638, ZNFX1, ZNG1F, ZRANB2

Gene list: TUBB2A
tubulin, beta 2A class IIa.  (NCBI Entrez Gene Database, 7280)
Link: http://www.ncbi.nlm.nih.gov/gene/7280
